Organism: Aspergillus nidulans FGSC A4
Source: Gene Ontology annotations
Aspect: biological process
Evidence codes: IBA biological aspect of ancestor; IEA electronic annotation

Genes annotated directly (3):
- ANIA_01076 (Zn(2+) transporter ZRG17): involved in, IBA; IEA
- ANIA_05347 (metal cation transporter MSC2): involved in, IBA; IEA
- sodA: involved in, IEA

Genes annotated directly: involved in, IBA (5):
ANIA_07673, ANIA_01795, ANIA_10630, ANIA_04932, ANIA_05151

GO term: intracellular zinc ion homeostasis
A homeostatic process involved in the maintenance of a steady state level of zinc ions within a cell.
Identifier: GO:0006882
Synonyms: cellular zinc ion homeostasis
Parent terms: is a intracellular monoatomic cation homeostasis; is a inorganic ion homeostasis
